sarcoidosis
Homo sapiens, Harmonizome dataset GAD Gene-Disease Associations

A hypersensitivity reaction type IV disease characterized by the growth of collections of inflammatory cells (granulomas) in multiple organs. (Human Disease Ontology, DOID_11335)

Set type: disease
Association: gene-disease associations curated from genetic association studies
Measurement: genetic association by data aggregation from genome-wide association and other genetic association studies

Genes (58):
- ACE (angiotensin I converting enzyme)
- AGTR1 (angiotensin II receptor type 1)
- ANXA11 (annexin A11)
- BTNL2 (butyrophilin like 2)
- CCL2 (C-C motif chemokine ligand 2)
- CCL3 (C-C motif chemokine ligand 3)
- CCL5 (C-C motif chemokine ligand 5)
- CD14 (CD14 molecule)
- CD24 (CD24 molecule)
- CD80 (CD80 molecule)
- CD86 (CD86 molecule)
- CFTR (CF transmembrane conductance regulator)
- CR1 (complement C3b/C4b receptor 1 (Knops blood group))
- CTLA4 (cytotoxic T-lymphocyte associated protein 4)
- FAS (Fas cell surface death receptor)
- FLT1 (fms related receptor tyrosine kinase 1)
- FOXP3 (forkhead box P3)
- HLA-A (major histocompatibility complex, class I, A)
- HLA-B (major histocompatibility complex, class I, B)
- HLA-C (major histocompatibility complex, class I, C)
- HLA-DPB1 (major histocompatibility complex, class II, DP beta 1)
- HLA-DQB1 (major histocompatibility complex, class II, DQ beta 1)
- HLA-DRA (major histocompatibility complex, class II, DR alpha)
- HLA-DRB1 (major histocompatibility complex, class II, DR beta 1)
- HLA-DRB3 (major histocompatibility complex, class II, DR beta 3)
- HLA-DRB5 (major histocompatibility complex, class II, DR beta 5)
- IFNG (interferon gamma)
- IGHG1 (immunoglobulin heavy constant gamma 1 (G1m marker))
- IGKC (immunoglobulin kappa constant)
- IL10 (interleukin 10)
- IL12A (interleukin 12A)
- IL18 (interleukin 18)
- IL1A (interleukin 1 alpha)
- IL1B (interleukin 1 beta)
- IL1R1 (interleukin 1 receptor type 1)
- IL1RN (interleukin 1 receptor antagonist)
- IL2 (interleukin 2)
- IL4 (interleukin 4)
- IL6 (interleukin 6)
- ITGAE (integrin subunit alpha E)
- KDR (kinase insert domain receptor)
- LTA (lymphotoxin alpha)
- MIF (macrophage migration inhibitory factor)
- MRC1 (mannose receptor C-type 1)
- NFKB1 (nuclear factor kappa B subunit 1)
- OPN1LW (opsin 1, long wave sensitive)
- PPARG (peroxisome proliferator activated receptor gamma)
- PPARGC1A (PPARG coactivator 1 alpha)
- PTGS2 (prostaglandin-endoperoxide synthase 2)
- SCGB1A1 (secretoglobin family 1A member 1)
- SELE (selectin E)
- SLC11A1 (solute carrier family 11 member 1)
- TGFB1 (transforming growth factor beta 1)
- TLR4 (toll like receptor 4)
- TLR9 (toll like receptor 9)
- TNF (tumor necrosis factor)
- TNFAIP1 (TNF alpha induced protein 1)
- VEGFA (vascular endothelial growth factor A)
